# Perivascular cells, Spleen

Organism: Mus musculus
Source: singleCellBase
Tissue: Spleen

Markers, PMID 30988302 (4):
Ly6a Eng Vcam1 Pdgfra

Subtypes: Perivascular reticular cell
Papers: Origin and differentiation trajectories of fifibroblastic reticular cells in the splenic white pulp
